Organism: Homo sapiens
Source: GenCC gene-disease validity submissions

Genes (1):
- AMPD2 (adenosine monophosphate deaminase 2): definitive (autosomal recessive, Ambry Genetics); strong (autosomal recessive, Labcorp Genetics (formerly Invitae)) PMID:23911318 PMID:27066553; supportive (autosomal recessive, Orphanet) PMID:23911318; definitive (autosomal recessive, G2P) PMID:23911318; 1 more

Disease: pontocerebellar hypoplasia type 9
Identifier: MONDO:0014351
